microRNA set: glutathione transferase activity (GO:0004364)
Species: Mus musculus
Database: miEAA, GO Annotations indirect mature

microRNAs (33):
mmu-miR-466p-5p, mmu-miR-124-3p, mmu-miR-758-3p, mmu-miR-34b-5p, mmu-miR-466e-3p, mmu-miR-136-5p, mmu-miR-291a-3p, mmu-miR-511-3p, mmu-miR-466a-5p, mmu-miR-466e-5p, mmu-miR-669f-3p, mmu-miR-376a-3p, mmu-miR-467g, mmu-miR-1198-5p, mmu-miR-30e-5p, mmu-miR-1971, mmu-miR-3473c, mmu-miR-96-5p, mmu-miR-669m-3p, mmu-miR-466a-3p, mmu-miR-297b-3p, mmu-miR-295-3p, mmu-miR-1894-5p, mmu-miR-3105-3p, mmu-miR-1981-5p,
mmu-miR-1187, mmu-miR-302b-3p, mmu-miR-294-3p, mmu-miR-105, mmu-miR-302d-3p, mmu-miR-302a-3p, mmu-miR-466d-3p, mmu-miR-466n-3p
